# abnormal aorta elastic fiber morphology

Organism: Mus musculus
Source: Mouse Genome Informatics, Mammalian Phenotype annotations of single-gene genotypes

any structural anomaly of the slender connective tissue fiber in aortic tissue characterized by great elasticity

Genes whose perturbation gives this phenotype (12):
- Atp7a (ATPase, copper transporting, alpha polypeptide): Atp7a<Mo-Tohm>/Atp7a<+> PMID:16338116; Atp7a<Mo-blo>/Y PMID:1115218; Atp7a<Mo-vbr>/Y PMID:4808708; 1 more
- Csf2 (colony stimulating factor 2 (granulocyte-macrophage)): Csf2<tm1Mlg>/Csf2<tm1Mlg> PMID:12890699
- Des (desmin): Des<tm1Cba>/Des<tm1Cba> PMID:8626040
- Efemp2 (epidermal growth factor-containing fibulin-like extracellular matrix protein 2): Efemp2<tm1.2Hiya>/Efemp2<tm1.2Hiya> PMID:20019329
- Fbln5 (fibulin 5): Fbln5<tm1Eno>/Fbln5<tm1Eno> PMID:11805834
- Fbn1 (fibrillin 1): Fbn1<tm3Rmz>/Fbn1<tm3Rmz> PMID:16407178; Fbn1<tm1Hcd>/Fbn1<+> PMID:15254584; Fbn1<tm1.2Lysa>/Fbn1<tm1.2Lysa> PMID:20529844; 2 more
- Idua (iduronidase, alpha-L): Idua<tm1Efn>/Idua<tm1Efn> PMID:15979918
- Ltbp4 (latent transforming growth factor beta binding protein 4): Ltbp4<Gt(U3Cre)1Vmel>/Ltbp4<Gt(U3Cre)1Vmel> PMID:25713297; Ltbp4<Gt(E301B04)Wrst>/Ltbp4<Gt(E301B04)Wrst> PMID:25713297
- Mgp (matrix Gla protein): Mgp<tm1Kry>/Mgp<tm1Kry> PMID:9052783
- Slc2a10 (solute carrier family 2 (facilitated glucose transporter), member 10): Slc2a10<G128E>/Slc2a10<G128E> PMID:19028722
- Tgfbr1 (transforming growth factor, beta receptor I): Tgfbr1<tm1.1Hcd>/Tgfbr1<+> PMID:24355923
- Tgfbr2 (transforming growth factor, beta receptor II): Tgfbr2<tm1.1Hcd>/Tgfbr2<+> PMID:24355923

Further genes annotated to more specific terms (2):
- Eln (elastin)
- Lox (lysyl oxidase)

Identifier: MP:0003211
Synonyms: abnormal aorta elastic fibre morphology
Parent terms: is a abnormal aorta elastic tissue morphology
Child terms with annotated genes: abnormal aorta elastin content (4)
